# 4-nitrophenol 2-monooxygenase activity (GO:0018601)

Organism: Mus musculus
Source: miEAA, GO Annotations indirect mature

microRNAs (6):
- mmu-miR-3473d
- mmu-miR-509-5p
- mmu-miR-3097-3p
- mmu-miR-674-5p
- mmu-miR-3082-5p
- mmu-miR-717
